aldehyde oxidase activity
Rattus norvegicus, Gene Ontology annotations

Catalysis of the reaction: an aldehyde + O2 + H2O = a carboxylate + H2O2 + H+.

Identifier: GO:0004031
Parent terms: is a oxidoreductase activity, acting on the aldehyde or oxo group of donors, oxygen as acceptor
Child terms with annotated genes: pyridoxal oxidase activity (1); aryl-aldehyde oxidase activity (1)
Aspect: molecular function
Evidence codes: IBA biological aspect of ancestor; IDA direct assay; IEA electronic annotation; ISO sequence orthology; ISS sequence or structural similarity

Genes annotated directly (5):
- Adh7 (alcohol dehydrogenase 7 (class IV), mu or sigma polypeptide): enables, ISO
- Aox1 (aldehyde oxidase 1): enables, IDA PMID:9920943; IEA; ISS; ISS (has input all-trans-retinal); 2 more
- Aox2 (aldehyde oxidase 2): enables, IEA; ISS; ISS (has input all-trans-retinal; has input benzaldehyde; has input octanal); IBA
- Aox3 (aldehyde oxidase 3): enables, IDA PMID:17353002; IEA; ISS (has input all-trans-retinal); ISS; 1 more
- Aox4 (aldehyde oxidase 4): enables, IEA; ISS; ISS (has input all-trans-retinal); IBA
